# esophageal carcinoma

Organism: Homo sapiens
Source: Alliance of Genome Resources disease annotations
Evidence codes: IAGP association of genotype and phenotype; IDA direct assay; IEP expression pattern

A esophageal cancer that has material basis in abnormally proliferating cells derives from epithelial cells.

Associated genes (7):
- AKT1 (AKT serine/threonine kinase 1): implicated, IAGP PMID:19164214
- GRB7 (growth factor receptor bound protein 7): marker, IEP PMID:8988034
- HTRA1 (HtrA serine peptidase 1): marker, IEP PMID:22935172
- STAT3 (signal transducer and activator of transcription 3): implicated, IDA PMID:25724470
- SLC7A5 (solute carrier family 7 member 5): marker, IEP PMID:15906366
- JAK2 (Janus kinase 2): implicated, IDA PMID:25724470
- ACOD1 (aconitate decarboxylase 1): marker, IEP PMID:37793345

Further genes annotated to more specific terms (137):
- PTGER4 (prostaglandin E receptor 4)
- EHMT1 (euchromatic histone lysine methyltransferase 1)
- SOCS1 (suppressor of cytokine signaling 1)
- MIR193A (microRNA 193a)
- MBD4 (methyl-CpG binding domain 4, DNA glycosylase)
- CHRNA7 (cholinergic receptor nicotinic alpha 7 subunit)
- FOXA1 (forkhead box A1)
- BIRC3 (baculoviral IAP repeat containing 3)
- MGMT (O-6-methylguanine-DNA methyltransferase)
- XPO1 (exportin 1)
- FES (FES proto-oncogene, tyrosine kinase)
- BECN1 (beclin 1)
- SETD5 (SET domain containing 5)
- MMP14 (matrix metallopeptidase 14)
- KDM6A (lysine demethylase 6A)
- MAP3K1 (mitogen-activated protein kinase kinase kinase 1)
- MIR21 (microRNA 21)
- WRAP53 (WD repeat containing antisense to TP53)
- TNFAIP3 (TNF alpha induced protein 3)
- ABL1 (ABL proto-oncogene 1, non-receptor tyrosine kinase)
- FANCA (FA complementation group A)
- CALR (calreticulin)
- DAB2IP (DAB2 interacting protein)
- BST2 (bone marrow stromal cell antigen 2)
- CTSB (cathepsin B)
- FAT1 (FAT atypical cadherin 1)
- MIR4458 (microRNA 4458)
- MMP9 (matrix metallopeptidase 9)
- CYP19A1 (cytochrome P450 family 19 subfamily A member 1)
- SULT1A1 (sulfotransferase family 1A member 1)
- ERBB4 (erb-b2 receptor tyrosine kinase 4)
- KDM5B (lysine demethylase 5B)
- GSTT1 (glutathione S-transferase theta 1)
- SOD2 (superoxide dismutase 2)
- PAGR1 (PAXIP1 associated glutamate rich protein 1)
- HOXB7 (homeobox B7)
- CXCR4 (C-X-C motif chemokine receptor 4)
- PBX3 (PBX homeobox 3)
- FAP (fibroblast activation protein alpha)
- TERT (telomerase reverse transcriptase)
- IDH2 (isocitrate dehydrogenase (NADP(+)) 2)
- KDM4C (lysine demethylase 4C)
- PTGER2 (prostaglandin E receptor 2)
- BMI1 (BMI1 proto-oncogene, polycomb ring finger)
- EHMT2 (euchromatic histone lysine methyltransferase 2)
- BMP6 (bone morphogenetic protein 6)
- EMX2 (empty spiracles homeobox 2)
- PTGER3 (prostaglandin E receptor 3)
- MSH2 (mutS homolog 2)
- MIR127 (microRNA 127)
- RUNX1 (RUNX family transcription factor 1)
- KAT2B (lysine acetyltransferase 2B)
- JUNB (JunB proto-oncogene, AP-1 transcription factor subunit)
- MIR31 (microRNA 31)
- CYP1B1 (cytochrome P450 family 1 subfamily B member 1)
- ARID1A (AT-rich interaction domain 1A)
- BRCA2 (BRCA2 DNA repair associated)
- COL14A1 (collagen type XIV alpha 1 chain)
- PTGS2 (prostaglandin-endoperoxide synthase 2)
- EPB41L3 (erythrocyte membrane protein band 4.1 like 3)
- GPX3 (glutathione peroxidase 3)
- CXCL8 (C-X-C motif chemokine ligand 8)
- EFNB2 (ephrin B2)
- TGFBR2 (transforming growth factor beta receptor 2)
- VDR (vitamin D receptor)
- FUBP1 (far upstream element binding protein 1)
- KMT2D (lysine methyltransferase 2D)
- WWOX (WW domain containing oxidoreductase)
- TNFRSF10A (TNF receptor superfamily member 10a)
- CDKN2B (cyclin dependent kinase inhibitor 2B)
- SPEN (spen family transcriptional repressor)
- SMO (smoothened, frizzled class receptor)
- XRCC1 (X-ray repair cross complementing 1)
- MLH1 (mutL homolog 1)
- ATM (ATM serine/threonine kinase)
- DCC (DCC netrin 1 receptor)
- EZH2 (enhancer of zeste 2 polycomb repressive complex 2 subunit)
- RICTOR (RPTOR independent companion of MTOR complex 2)
- CYP24A1 (cytochrome P450 family 24 subfamily A member 1)
- MMP2 (matrix metallopeptidase 2)
- PTGS1 (prostaglandin-endoperoxide synthase 1)
- AZGP1 (alpha-2-glycoprotein 1, zinc-binding)
- SLC1A5 (solute carrier family 1 member 5)
- EGFR (epidermal growth factor receptor)
- ERCC1 (ERCC excision repair 1, endonuclease non-catalytic subunit)
- DNMT3B (DNA methyltransferase 3 beta)
- TAP2 (transporter 2, ATP binding cassette subfamily B member)
- CYP26A1 (cytochrome P450 family 26 subfamily A member 1)
- GSTM1 (glutathione S-transferase mu 1)
- DPP4 (dipeptidyl peptidase 4)
- KRT7 (keratin 7)
- LZTS1 (leucine zipper tumor suppressor 1)
- FGFR4 (fibroblast growth factor receptor 4)
- GPX7 (glutathione peroxidase 7)
- GSTP1 (glutathione S-transferase pi 1)
- CHRNB4 (cholinergic receptor nicotinic beta 4 subunit)
- CLPTM1L (CLPTM1 like)
- KRT16 (keratin 16)
- KRT14 (keratin 14)
- MIR31HG (MIR31 host gene)
- SLC67A1 (solute carrier family 67 member 1)
- MMP3 (matrix metallopeptidase 3)
- BCL2 (BCL2 apoptosis regulator)
- CBX8 (chromobox 8)
- CHRNA5 (cholinergic receptor nicotinic alpha 5 subunit)
- MIR10A (microRNA 10a)
- AZIN1 (antizyme inhibitor 1)
- PTPRT (protein tyrosine phosphatase receptor type T)
- TET2 (tet methylcytosine dioxygenase 2)
- BRCA1 (BRCA1 DNA repair associated)
- RNF6 (ring finger protein 6)
- MIR432 (microRNA 432)
- RUNX2 (RUNX family transcription factor 2)
- TAP1 (transporter 1, ATP binding cassette subfamily B member)
- CDC5L (cell division cycle 5 like)
- EPHB4 (EPH receptor B4)
- PTGES (prostaglandin E synthase)
- AXIN1 (axin 1)
- RUNX3 (RUNX family transcription factor 3)
- CASP8 (caspase 8)
- FOXP1 (forkhead box P1)
- PSMB9 (proteasome 20S subunit beta 9)
- MMP1 (matrix metallopeptidase 1)
- CYP1A1 (cytochrome P450 family 1 subfamily A member 1)
- MIR494 (microRNA 494)
- MMP12 (matrix metallopeptidase 12)
- HEIH (hepatocellular carcinoma up-regulated EZH2-associated long non-coding RNA)
- KMT2C (lysine methyltransferase 2C)
- TET3 (tet methylcytosine dioxygenase 3)
- TP53 (tumor protein p53)
- SLC16A10 (solute carrier family 16 member 10)
- PTCH1 (patched 1)
- CA12 (carbonic anhydrase 12)
- KDR (kinase insert domain receptor)
- NOS3 (nitric oxide synthase 3)
- GHRL (ghrelin and obestatin prepropeptide)
- FAS (Fas cell surface death receptor)

Identifier: DOID:1107
Synonyms: cancer of esophagus; cancer of oesophagus; carcinoma of esophagus; carcinoma of oesophagus; esophageal carcinoma, somatic
Parent terms: is a carcinoma; is a esophageal cancer
Child terms with annotated genes: esophagus squamous cell carcinoma (110); esophagus adenocarcinoma (41); esophagus small cell carcinoma (1)
